Organism: Homo sapiens
Source: Enrichr library Rare Diseases GeneRIF Gene Lists
Set type: genes associated with a disease
Resource: https://www.ncbi.nlm.nih.gov/gene/about-generif

Genes (11):
CSGALNACT1 CX3CL1 CXCL13 DEFA1 DEFA3 GSN PLA2G6 PMP22 PRKN TUBB3 YWHAQ

Gene set: Bell's palsy
